# Nuclear replication fork

Organism: Homo sapiens
Source: Enrichr library Jensen COMPARTMENTS
Set type: proteins located in a subcellular compartment
Resource: http://compartments.jensenlab.org/

Genes (29):
- CDC45 (cell division cycle 45)
- CHRAC1 (chromatin accessibility complex subunit 1)
- GINS2 (GINS complex subunit 2)
- GINS4 (GINS complex subunit 4)
- MCM10 (minichromosome maintenance 10 replication initiation factor)
- MCM3 (minichromosome maintenance complex component 3)
- MMS22L (MMS22 like, DNA repair protein)
- PCNA (proliferating cell nuclear antigen)
- POLA1 (DNA polymerase alpha 1, catalytic subunit)
- POLA2 (DNA polymerase alpha 2, accessory subunit)
- POLD1 (DNA polymerase delta 1, catalytic subunit)
- POLD3 (DNA polymerase delta 3, accessory subunit)
- POLD4 (DNA polymerase delta 4, accessory subunit)
- POLE (DNA polymerase epsilon, catalytic subunit)
- POLE2 (DNA polymerase epsilon 2, accessory subunit)
- POLE3 (DNA polymerase epsilon 3, accessory subunit)
- POLE4 (DNA polymerase epsilon 4, accessory subunit)
- PRIM1 (DNA primase subunit 1)
- PURB (purine rich element binding protein B)
- RPA1 (replication protein A1)
- RPA2 (replication protein A2)
- RPA3 (replication protein A3)
- RPA4 (replication protein A4)
- SMARCAD1 (SNF2 related chromatin remodeling ATPase with DExD box 1)
- TIPIN (TIMELESS interacting protein)
- TONSL (tonsoku like, DNA repair protein)
- TOP1 (DNA topoisomerase I)
- ZMIZ2 (zinc finger MIZ-type containing 2)
- ZRANB3 (zinc finger RANBP2-type containing 3)
